UNII-ZZ6VH5MZ17
Homo sapiens, DSigDB

Evidence: PubChem bioassay activity

Targets (7):
- CSF1R (colony stimulating factor 1 receptor): 3.6 uM
- FLT1 (fms related receptor tyrosine kinase 1): 4.7 uM
- FLT3 (fms related receptor tyrosine kinase 3): 0.54 uM; None 1.8 uM; None 5.4 uM; None 6.1 uM
- KDR (kinase insert domain receptor): 2.3 uM
- KIT (KIT proto-oncogene, receptor tyrosine kinase): 0.25 uM; None 0.51 uM; None 0.56 uM; None 0.68 uM
- PDGFRA (platelet derived growth factor receptor alpha): 1.1 uM
- PDGFRB (platelet derived growth factor receptor beta): 0.29 uM
